Disease: blepharospasm
Species: Xenopus tropicalis
Database: Alliance of Genome Resources disease annotations
Description: A focal dystonia that is characterized by the involuntary, forcible contraction of the muscles controlling eye blinks.
Identifier: DOID:529
Synonyms: blepharospasms
Parent terms: is a focal dystonia; is a eyelid disease
Child terms with annotated genes: Parkinson's disease 15 (1)
Evidence codes: IEA electronic annotation

Associated genes (1):
- drd5 (dopamine receptor D5): implicated via orthology, IEA based on DRD5 (Hsa)

Further genes annotated to more specific terms (1):
fbxo7
